Structure: larval NPF-SOG cell
Species: Drosophila melanogaster
Database: Alliance of Genome Resources curated wild-type expression
Description: Larval NPF-expressing neuron with its cell body situated in the subesophageal ganglion (SOG). It has pre- and postsynaptic structures located in the ipsi- and contralateral SOG. Branches from larval NPF-SOG cells of both hemispheres overlap.
Identifier: FBbt:00047253
Synonyms: larval dNPF-SOG cell; larval dNPF-SOG neuron; larval NPF-SOG neuron
Parent terms: is a larval NPF neuron; is a gnathal ganglion neuron; is a larval CNS neuron

Genes expressed here (1):
- NPF (neuropeptide F): (third instar larval stage, in situ reporter) PMID:26234537
